Transcription factor: ZNF254 (zinc finger protein 254)
Species: Homo sapiens
Database: ChEA3 tissue library, prostate
Content: genes co-expressed with the factor in samples of this tissue

Co-expressed genes (300):
ZNF708, ZNF253, ZNF43, RP11-255H23.2, ZNF100, ZNF260, ZNF148, ZNF808, ZNF91, ZNF480, BRWD1, KRABD5, ZNF780B, ZNF680, ZNF529, ZNF737, STX17, DNAJB14, ZNF736, PGGT1B, PUS7L, ZNF678, ZDHHC21, ZNF33B, ZNF451,
FZD3, CCDC186, TRPM7, ZNF675, ZNF93, ZNF714, ZNF780A, USP3, ZBTB44, SECISBP2L, SCAF11, ZNF782, ZNF717, ERCC6L2, ZNF721, ZNF510, ZNF880, ZNF181, MKLN1, ZNF107, ZNF493, PHF3, ZNF28, ZFYVE16, ARID2,
TET2, USF3, ZNF507, ZNF573, RBM12B, SENP6, ZNF85, ZNF280D, ZNF528, ZNF320, ZFP30, ZNF813, UBN2, RAPGEF6, ATP11B, ZNF268, SMCHD1, ZNF606, THUMPD1, KANSL1L, ZNF141, USP15, N4BP2, LNPEP, RO60,
AKAP11, DENND4C, TMEM168, TAOK1, NUFIP2, ZNF616, ICE2, PIK3C2A, TMEM161B, TMEM106B, ZNF525, PCMTD1, ZNF701, SCAI, LATS1, ZNF441, MBTD1, ZBTB37, FNIP1, ZNF426, VPS13C, XRN1, UBE3A, SAR1B, LIN7C,
CREB1, ZNF431, ZNF121, SLX4IP, FBXL4, LCORL, NCOA2, ATG2B, HYCC2, POLK, MINDY2, ZNF790, RABEP1, STEAP2, DPH6, NAALADL2, GABPB1, TRIP11, CHIC1, JMY, ZNF776, HELZ, DENND11, LRBA, ZNF559,
RLIM, PTPN4, ZDHHC17, ZNF81, ZNF551, PIAS2, ALG10B, MCPH1, SNTB2, AVL9, RELCH, ZNF429, TC2N, CEP70, ZNF542P, ZNF546, TBL1XR1, PPP1R9A, ZNF430, ARL5A, ARHGAP12, BRAF, DPY19L3, GCC2, SMAD5,
ZNF417, DENND4A, APPL1, RANBP2, PYGO1, SNAPC3, ESCO1, SP3, ZNF799, PHC3, ARHGAP28, MLH3, ETFBKMT, CFAP97, ZNF322, CAPN7, CLASP2, VPS13B, TTC21B, CTDSPL2, DPP8, ZNF189, MGA, ZNF772, ZNF124,
SNX13, ATAD2B, REST, ZNF566, PLCB1, INO80D, INTS6, ZNF726, GOLGB1, RANBP17, ZNF654, SPG11, ARB2A, TMEM170B, ZFP14, FBXO25, FAM185A, ZNF484, USP37, PTAR1, DOP1A, ZSCAN23, HAPSTR1, BICRAL, DIAPH2,
RC3H1, TTC3, EFCAB11, ZNF543, SYNJ2BP, RALGAPA1, EPC1, MDM2, STAU2, ZNF568, THAP6, SLC35F5, ZNF738, XIAP, ZNF829, PDE12, BLTP1, WDFY3, ATXN7L1, KLHL24, ZNF37A, PPM1A, EXPH5, COBLL1, HACE1,
SBF2, RAB8B, ARFGEF1, CENPC, DTWD1, ACVR2B, ZNF549, GOLM2, GTPBP10, DNAL1, UBXN7, FBXO22, WDR7, ZNF559-ZNF177, NAPG, ZNF24, PEX1, SMAD4, AKAP9, PANK3, LUZP2, MAP3K2, ZNF613, UBR3, NDUFS1,
GPATCH2, AMD1, CRYBG3, POLI, RBL2, ZNF136, ZNF548, PIKFYVE, ZNF207, PCM1, MSI2, RB1CC1, TMF1, LONP2, FBXL3, METTL25, ZNF264, TAB3, MRPL42, ZNF644, ZNF586, ZNF160, BLTP3B, LCOR, PRR14L,
UBXN2B, ZNF33A, RBM41, SENP7, SETDB2, RBAK, ZNF682, MPV17L, NHLRC2, MOB1B, BLOC1S6, USP47, ZNF652, N4BP2L2, TXNDC16, ZNF704, RIMS1, BIRC6, MRE11, AP000769.1, ZNF564, CCDC171, ZNF544, CUL5, SCAF8
